Organism: Homo sapiens
Source: KEA3, Cheng.PPI library
Content: binding partners compiled by Cheng and colleagues

Interacting proteins (19):
BTRC, CDK1, EEF2, ELAVL1, FBXW11, MAPK11, MAPK12, MAPK13, MAPK14, MAPK8, MAPK9, MAPKAPK2, MAPKAPK3, MAPKAPK5, PRKACA, RPS6KA1, RPS6KB1, RPS6KB2, SKP1

Kinase: EEF2K (eukaryotic elongation factor 2 kinase)
